Organism: Homo sapiens
Source: Enrichr library Rare Diseases AutoRIF Gene Lists
Set type: genes associated with a disease
Resource: https://amp.pharm.mssm.edu/geneshot/

Genes (10):
JAK3, JAK1, DBT, FES, TNN, PRL, CD68, UBC, NODAL, JAK2

Gene list: Galactocele
